# phosphatidyl-N-methylethanolamine N-methyltransferase activity

Organism: Caenorhabditis elegans
Source: Gene Ontology annotations
Aspect: molecular function
Evidence codes: IDA direct assay

Catalysis of the reaction: S-adenosyl-L-methionine + phosphatidyl-N-methylethanolamine = S-adenosyl-L-homocysteine + phosphatidyl-N-dimethylethanolamine. Also catalyzes the transfer of a further methylgroup, producing phosphatidylcholine.

Genes annotated directly (1):
- pmt-2 (Phosphoethanolamine N-methyltransferase 2): enables, IDA PMID:16681378

Identifier: GO:0000773
Synonyms: PLMT
Parent terms: is a N-methyltransferase activity; is a S-adenosylmethionine-dependent methyltransferase activity
